TG(20:2n6/14:1(9Z)/20:2n6)
Homo sapiens, Harmonizome dataset HMDB Metabolites of Enzymes

Link: http://www.hmdb.ca/metabolites/HMDB53355
Set type: metabolite
Association: protein-metabolite associations by manual literature curation
Measurement: association by literature curation

Genes (34):
APOA1 APOA4 APOA5 APOB APOC3 APOE CD36 CEL CES1 CETP CPT1A CPT1B CPT2 DGAT1 DGAT2 LIPA LIPC LIPE LIPF LIPG LPL MGLL MOGAT1 MOGAT2 MOGAT3
MTTP P4HB PLB1 PNLIP PNLIPRP1 PNLIPRP2 PNPLA3 PNPLA4 SLC27A1
